Organism: Rattus norvegicus
Source: Gene Ontology annotations
Aspect: molecular function
Evidence codes: IBA biological aspect of ancestor; IDA direct assay; IEA electronic annotation; ISO sequence orthology; ISS sequence or structural similarity

Genes annotated directly (6):
- Apmap (adipocyte plasma membrane associated protein): enables, IBA; ISO
- Pon1 (paraoxonase 1): enables, IEA; ISS; IBA; ISO
- Pon3 (paraoxonase 3): enables, IDA PMID:12946270; IEA; IBA; ISO
- Pon2 (paraoxonase 2): enables, IEA; IBA
- Ca2 (carbonic anhydrase 2): enables, ISO
- Ca1 (carbonic anhydrase 1): enables, IEA; ISO

GO term: arylesterase activity
Catalysis of the reaction: a phenyl acetate + H2O = a phenol + acetate.
Identifier: GO:0004064
Parent terms: is a carboxylic ester hydrolase activity
